Organism: Mus musculus
Source: Gene Ontology annotations
Aspect: biological process
Evidence codes: IMP mutant phenotype

Genes annotated directly (2):
- Shox2 (SHOX homeobox 2): involved in, IMP (occurs in sinoatrial node; part of sinoatrial node development) PMID:19166829
- Kcnj8 (potassium inwardly-rectifying channel, subfamily J, member 8): acts upstream of or within, IMP PMID:29666184

Further genes annotated to more specific terms (10):
- Isl1 (ISL1 transcription factor, LIM/homeodomain)
- Maml1 (mastermind like transcriptional coactivator 1)
- Popdc2 (popeye domain containing 2)
- Bmpr1a (bone morphogenetic protein receptor, type 1A)
- Tbx18 (T-box18)
- Tbx5 (T-box 5)
- Nkx2-5 (NK2 homeobox 5)
- Tbx3 (T-box 3)
- Popdc1 (popeye domain cAMP effector 1)
- Mesp1 (mesoderm posterior 1)

GO term: cardiac pacemaker cell differentiation
The process in which a relatively unspecialized cell acquires specialized features of a pacemaker cell. Pacemaker cells are specialized cardiomyocytes that are responsible for regulating the timing of heart contractions.
Identifier: GO:0060920
Parent terms: is a cardiac muscle cell differentiation
Child terms with annotated genes: sinoatrial node cell differentiation (7); atrioventricular node cell differentiation (5); cardiac pacemaker cell development (10); cardiac pacemaker cell fate commitment (3)
